# ovary cancer cell

Organism: Homo sapiens
Source: Harmonizome dataset TISSUES Curated Tissue Protein Expression Evidence Scores
Set type: tissue
Association: protein-tissue associations by integrating evidence from manual literature curation
Measurement: association by literature curation

A malignant tumor cell of the ovary. (BRENDA Tissue and Enzyme Source Ontology, BTO_0001023)

Genes (189):
ABCC5, ABHD12, ABHD14B, ACOT1, ACTG1, ACTL6A, ADI1, ALDH1A3, ALYREF, ANKH, API5, ARFGEF1, ATG4B, BAX, BCAR1, BCAS2, BCL2L11, CALCR, CD47, CDC73, CDKN2AIP, CHMP4B, CNOT9, CWC15, CXXC5,
DAZAP1, DBN1, DCAF4, DCPS, DDX47, DEK, DFFA, DHX38, DIAPH1, DIDO1, DSN1, DYNLRB2, EEF1A1, EEF1E1, EIF2A, EIF3J, EIF5A2, EML4, ENOX2, EPB41L2, ERF, ERH, EWSR1, EXOSC7, FAABTP,
FAH, FKBP4, FOLR1, FSCN1, FUBP3, G3BP1, G3BP2, GNB1, GPR68, GTF2E1, H1-2, H1-5, H2AC11, H2AJ, HLA-E, HMOX2, HNRNPA0, HNRNPA1, HNRNPA2B1, HNRNPA3, HNRNPAB, HNRNPD, HNRNPDL, HNRNPH2, HNRNPH3,
HNRNPR, HNRNPU, HNRNPUL2, HSPA8, KCNK15, KHDRBS1, KIF24, KLHDC2, KLK7, KREMEN2, KRT1, KRT13, KRT7, LMNA, LMNB1, LPAR2, LRRFIP1, LUZP1, LYPD1, MAGOHB, MAP1A, MDM2, MSX2, MTERF3, MTMR11,
MTREX, MYO1D, NANS, NELFCD, NIF3L1, NUDT21, NUP153, NUP210, NUP43, NXT2, OCIAD1, PA2G4, PABPC1, PARD3, PARP1, PARP14, PCID2, PEX14, PHGDH, PLCB4, PLEC, POLD4, POLDIP3, POLR1C, POLR1D,
PPCS, PQBP1, PRPF19, PRPF8, PSMB3, RAET1E, RALY, RAMAC, RBM25, RBM3, RNF19A, RPL28, RTN4, SBDS, SCCPDH, SF3A2, SF3B4, SFPQ, SLC34A2, SLCO4A1, SLTM, SMAD1, SMAD5, SMCHD1, SNAP23,
SNRPB, SNRPF, SNRPN, SNW1, SNX5, SPIN1, SRP9, SRP9P1, SRRM1, SSH3, STIM2, TAF15, TAF4B, TGIF2, TGM2, THAP4, THNSL2, THRAP3, TMEM143, TMEM259, TMPRSS3, TNRC6A, TNS1, TOP1, TOP2A,
TOR1AIP1, TP53, TPM4, TRA2B, TRIM28, TSHR, TSHZ2, VAT1, WDR4, WDR41, WTAP, YBX1, YTHDF2, ZC3HAV1
